Organism: Schizosaccharomyces pombe
Source: Gene Ontology annotations
Aspect: molecular function
Evidence codes: IBA biological aspect of ancestor; IEA electronic annotation

Genes annotated directly (2):
- lsc2: enables, IEA; IBA
- SPOM_SPAC16E8.17C: enables, IEA; IBA

GO term: succinate-CoA ligase (ADP-forming) activity
Catalysis of the reaction: ATP + succinate + CoA = ADP + succinyl-CoA + phosphate.
Identifier: GO:0004775
Parent terms: is a succinate-CoA ligase activity
